# intronic box C/D snoRNA processing

Organism: Aspergillus nidulans FGSC A4
Source: Gene Ontology annotations
Aspect: biological process
Evidence codes: IBA biological aspect of ancestor

Any process involved in the conversion of a primary box C/D type small nucleolar RNA (snoRNA) transcript that resides within, and is processed from, the intron of a pre-mRNA into a mature box C/D snoRNA.

Genes annotated directly (1):
- ANIA_02252 (uncharacterized protein): involved in, IBA

Identifier: GO:0034965
Parent terms: is a intronic snoRNA processing; is a box C/D sno(s)RNA processing
